Disease: neurodevelopmental disorder with progressive spasticity and brain abnormalities
Species: Mus musculus
Database: Alliance of Genome Resources disease annotations
Description: An autosomal recessive intellectual developmental disorder characterized by global developmental delay with moderate to severely impaired intellectual development, poor or absent speech, hypotonia, and delayed walking or inability to walk that has material basis in homozygous or compound heterozygous mutation in the EEFSEC gene on chromosome 3q21.
Identifier: DOID:0070816
Synonyms: NEDPSB
Parent terms: is a autosomal recessive intellectual developmental disorder; is a Nervous System Malformations; is a Muscle Spasticity
Evidence codes: IEA electronic annotation

Associated genes (1):
- Eefsec (eukaryotic elongation factor, selenocysteine-tRNA-specific): implicated via orthology, IEA based on EEFSEC (Hsa)
